EDAR (Homo sapiens): relations recorded in curated interaction databases

EDAR interacts with ABCB1 (BioGRID) [PMID 33961781]; ABCB10 (BioGRID) [PMID 33961781]; ABCC4 (BioGRID) [PMID 33961781]; ACVR1 (BioGRID) [PMID 33961781]; ACVR2A (BioGRID) [PMID 33961781]; ANXA13 (BioGRID) [PMID 33961781]; BMPR1A (BioGRID) [PMID 33961781]; CDC6 (BioGRID) [PMID 33961781]; CDKAL1 (BioGRID) [PMID 33961781]; CTDNEP1 (BioGRID) [PMID 33961781]; CTU1 (BioGRID) [PMID 33961781]; DAGLB (BioGRID) [PMID 33961781]; DPH1 (BioGRID) [PMID 33961781]; EDA (IntAct/BioGRID/HPRD) [PMID 11035039, 11309369]; EDARADD (IntAct/BioGRID/HPRD) [PMID 11882293, 20222921]; EPHA2 (BioGRID) [PMID 33961781]; EPHB4 (BioGRID) [PMID 33961781]; FADD (BioGRID) [PMID 11035039]; FGFR2 (BioGRID) [PMID 33961781]; FGFR4 (BioGRID) [PMID 33961781]; GOSR1 (BioGRID) [PMID 33961781]; GRK6 (BioGRID) [PMID 33961781]; HCCS (BioGRID) [PMID 33961781]; HGS (BioGRID) [PMID 33961781]; IFNGR1 (BioGRID) [PMID 33961781].
EDAR interacts with JAK1 (BioGRID) [PMID 33961781]; LRP10 (BioGRID) [PMID 33961781]; LSS (BioGRID) [PMID 33961781]; MAP3K14 (IntAct/HPRD) [PMID 11035039]; MFAP3 (BioGRID) [PMID 33961781]; MOSPD1 (BioGRID) [PMID 33961781]; NDFIP1 (BioGRID) [PMID 33961781]; NDFIP2 (BioGRID) [PMID 33961781]; NEIL3 (BioGRID) [PMID 33961781]; PDE3B (BioGRID) [PMID 33961781]; PTPRF (BioGRID) [PMID 33961781]; PTPRS (BioGRID) [PMID 33961781]; RAB9A (BioGRID) [PMID 33961781]; RELT (BioGRID) [PMID 33961781]; RNF123 (BioGRID) [PMID 29676528]; RNF149 (BioGRID) [PMID 33961781]; SDCBP (BioGRID) [PMID 33961781]; SGTA (IntAct/BioGRID) [PMID 32296183]; SNX14 (BioGRID) [PMID 33961781]; STARD3 (BioGRID) [PMID 33961781]; STK16 (BioGRID) [PMID 33961781]; STX10 (BioGRID) [PMID 33961781]; STX3 (BioGRID) [PMID 33961781]; TAP2 (BioGRID) [PMID 33961781]; TNFRSF10B (BioGRID) [PMID 33961781].
EDAR interacts with TRADD (BioGRID) [PMID 11035039]; TRAF1 (HPRD) [PMID 11035039]; TRAF2 (HPRD) [PMID 11035039, 11882293]; TRAF3 (IntAct/HPRD) [PMID 11035039]; TRAF5 (HPRD) [PMID 11882293]; TRAF6 (HPRD) [PMID 11882293]; TYW1 (BioGRID) [PMID 33961781]; UBL3 (BioGRID) [PMID 33961781]; UGCG (BioGRID) [PMID 33961781]; UPK1B (IntAct/BioGRID) [PMID 32296183]; UPK3BL1 (BioGRID) [PMID 33961781]; VAMP7 (BioGRID) [PMID 33961781]; ZC3H3 (BioGRID) [PMID 33961781]; ZNF268 (BioGRID) [PMID 33961781]; ZNF624 (BioGRID) [PMID 33961781].